Phenotype: larval abdominal segment 11
Species: Drosophila melanogaster
Database: FlyBase phenotype annotations (phenotypic class, or the anatomical structure affected)
Description: Rudimentary larval abdominal segment that surrounds the anal opening.
Identifier: FBbt:00001758
Parent terms: is a abdominal segment 11; is a larval terminal segment; part of larval telson
Child terms with annotated genes: embryonic/larval abdominal 11 sensillum (3)

Genes whose perturbation gives this phenotype (1):
- E(z) (Enhancer of zeste): E(z)<32> (maternal effect, heat sensitive) PMID:2341036

Further genes annotated to more specific terms (3):
- Raf (Raf oncogene)
- tor (torso)
- tsl (torso-like)
